Organism: Homo sapiens
Source: Enrichr library Rummagene kinases
Set type: gene sets mined from supplementary tables of open-access papers
Resource: https://rummagene.com/

Genes (25):
- CCND3 (cyclin D3)
- AK2 (adenylate kinase 2)
- PNN (pinin, desmosome associated protein)
- HS3ST1 (heparan sulfate-glucosamine 3-sulfotransferase 1)
- ARL2BP (ARF like GTPase 2 binding protein)
- COL6A2 (collagen type VI alpha 2 chain)
- BDNF (brain derived neurotrophic factor)
- EDN1 (endothelin 1)
- RHOT2 (ras homolog family member T2)
- ECH1 (enoyl-CoA hydratase 1)
- SELENOS (selenoprotein S)
- NHLH2 (nescient helix-loop-helix 2)
- SIAH2 (siah E3 ubiquitin protein ligase 2)
- KIF5B (kinesin family member 5B)
- SRSF7 (serine and arginine rich splicing factor 7)
- RAC1 (Rac family small GTPase 1)
- HMBS (hydroxymethylbilane synthase)
- ADRA2B (adrenoceptor alpha 2B)
- RDX (radixin)
- WDR33 (WD repeat domain 33)
- SYMPK (symplekin scaffold protein)
- PDLIM5 (PDZ and LIM domain 5)
- CCL2 (C-C motif chemokine ligand 2)
- ZNF112 (zinc finger protein 112)
- PLA2G1B (phospholipase A2 group IB)

Gene set: PMC6021240-oncotarget-09-27605-s009.xlsx-Sheet1-MAP4K3 MAP4K3
Study: PMC6021240
